Gene list: cpd
Organism: Homo sapiens
Source: Harmonizome dataset GeneRIF Biological Term Annotations
Set type: biological term
Association: gene-biological term associations from literature-supported statements describing functions of genes
Measurement: association by literature curation
carboxypeptidase D. The metallocarboxypeptidase family of enzymes is divided into 2 subfamilies based on sequence similarities. The pancreatic carboxypeptidase-like and the regulatory B-type carboxypeptidase subfamilies. Carboxypeptidase D has been identified as a regulatory B-type carboxypeptidase. CPD is a homolog of duck gp180, a hepatitis B virus-binding protein. Transcript variants utilizing alternative polyadenylation signals exist for this gene. [provided by RefSeq, Jul 2008] (NCBI Entrez Gene Database, 1362)

Genes (11):
- NFE2L2 (NFE2 like bZIP transcription factor 2)
- CPE (carboxypeptidase E)
- CYP3A4 (cytochrome P450 family 3 subfamily A member 4)
- UBE2I (ubiquitin conjugating enzyme E2 I)
- CPD (carboxypeptidase D)
- DDB2 (damage specific DNA binding protein 2)
- CCNE1 (cyclin E1)
- DBH (dopamine beta-hydroxylase)
- POLN (DNA polymerase nu)
- EGFR (epidermal growth factor receptor)
- CYP2A6 (cytochrome P450 family 2 subfamily A member 6)
